MPZL2 (Homo sapiens): relations recorded in curated interaction databases

MPZL2 interacts with ADORA2B (BioGRID) [PMID 33961781]; AP1M1 (BioGRID) [PMID 26186194]; ATF4 (IntAct/BioGRID) [PMID 21988832]; EGFR (BioGRID) [PMID 28065597]; ERBB2 (BioGRID) [PMID 28065597]; HLA-DRB1 (BioGRID) [PMID 33961781]; HLA-DRB3 (BioGRID) [PMID 33961781]; HNF4A (BIND) [PMID 14988562]; HRAS (BioGRID) [PMID 30639242]; IGF1R (BioGRID) [PMID 28065597]; INSR (BioGRID) [PMID 28065597]; KRAS (BioGRID) [PMID 30639242]; MEST (IntAct/BioGRID) [PMID 21988832]; MPZL3 (IntAct/BioGRID) [PMID 21982860]; NOL8 (HPRD) [PMID 14660641]; OCLN (BioGRID) [PMID 26186194]; RIGI (BioGRID) [PMID 32513696]; RRAGC (HPRD) [PMID 11073942]; SFTPC (BioGRID) [PMID 33961781]; SPACA1 (BioGRID) [PMID 33961781]; TSPAN17 (BioGRID) [PMID 33961781].